Organism: Danio rerio
Source: ZFIN single-gene phenotypes, by affected structure or process
Aspect: biological process

Genes whose perturbation gives this phenotype (1):
- dmd (dystrophin): (disrupted) dmd<ta222a/ta222a> ZDB-PUB-161025-21

Phenotype: skeletal muscle adaptation
Any process in which skeletal muscles change their phenotypic profiles in response to altered functional demands and a variety of signals.
Identifier: GO:0043501
Parent terms: is a striated muscle adaptation
